Breast cancer, dataset: 1rjq
Homo sapiens, Enrichr library Enrichr Users Contributed Lists 2020

Set type: gene lists contributed by users
Resource: https://maayanlab.cloud/Enrichr

Genes (421):
CSNK2A3, WAPL, ARHGAP5, UBAC2, RAI1, RPRD2, CPSF6, ASXL2, CNOT1, RBBP6, SIGLECL1, HUWE1, MKNK1, TLE1, ARL6IP5, TCEA1, MAP7, PSPC1, CAPZA2, TDRD3, RBM27, FAT1, DMTN, FCHSD2, PVT1,
ARFIP1, PARD6G, PHF6, WDR33, SMARCA4, ZMYM2, BAIAP2, LRIG1, PPFIA1, RRBP1, OOSP2, TBL1XR1, TCF12, CDCP2, SDF2, FAM13B, HDAC2, NFIA, CLTC, RAP1GDS1, UMAD1, FIP1L1, NFIB, XPR1, CDKN2A,
PRKD3, DCTN5, PANK2, NLK, SLK, FAXC, YTHDC2, UBE2R2, PTPRA, PCSK5, RAF1, PEX7, MS4A3, HNRNPCL4, TRIT1, CHSY1, USP34, SEC11A, RNF217, CSNK2A1, TRIO, ASH1L, HNRNPM, RERE, IKBKB,
KPNA3, NEMF, ZBTB11, PTPN11, AP2B1, CCNK, CHD9, EIF4ENIF1, KDM1A, RASA1, TMEM131, LRCH3, TRRAP, SPTBN1, STAU1, UBA3, EP400, AMFR, KANK4, PCBP2, ACVR2A, KAT6A, VANGL1, NOTCH1, KDM2A,
SACK1B, TMEM165, TLK2, APP, PDCD4, PCMTD1, YTHDF3, ATF7IP, LRRC1, NCOA6, VPS37A, NFKB1, ATXN1, NIPBL, GFM2, USP3, CYP7B1, ATP2C1, SLC35A3, UVRAG, GAB1, CIRSR, ATXN2, TSPAN14, BRD7,
RBFOX2, USP25, TNPO1, EFR3A, OSMR, CSNK1D, ESYT2, ROCK2, SMG1, MED15, ABI1, AXIN1, NDEL1, UBE2D3, CLIC4, KMT2C, KMT2E, APPBP2, USP6NL, DYRK1A, PPP1R12A, ATRN, PSMD14, ARHGAP12, MTF2,
TAB3, DMXL1, BIRC6, RBM6, PPP4R2, CREB3L2, RALY, MCC, NCOA1, VTI1B, CSTF3, ZCCHC7, ZDHHC20, MAGI3, ARFGEF2, STX18, REEP5, ZC3H7A, ARHGEF18, IRF2, SLC30A9, GNPTAB, SMAD4, ARHGAP21, ADGRG6,
PDS5A, FAM228B, RECK, LATS2, LARP4B, SENP6, RAB10, UIMC1, MEGF9, RRP7A, PANK3, TMEM150A, KDM3B, CASK, DAAM1, CPNE1, ADGRL2, UNKL, MATR3, KBTBD7, PTBP3, TLK1, ANKRD11, TOP1, ACVR1,
NUP153, RNF146, TRIP11, ELF2, SPOP, UBR3, KCMF1, HNRNPC, TANC1, PTGFRN, EPC2, ST3GAL3, GSK3B, HNRNPCL1, FEM1B, SPRED1, MCMBP, DMTF1, MEF2A, STAG1, HECTD1, PPP3CB, NDFIP2, ZFX, SIGLEC1,
LUC7L, MSI2, KIF21A, BTBD7, TMCC1, PIAS2, CEPT1, TGFBR3, METAP1, MBNL1, MAPK8, KIDINS220, PTEN, JUP, VPS26A, FMR1, COPS2, MAX, TAB2, SETBP1, CTDP1, HELZ, TAOK1, AHR, PSEN1,
CHD2, ZHX3, SIGLEC24P, KIF3B, R3HDM2, SPAG9, ASAH1, PLEKHF2, PPP2R5E, SNTB1, IP6K1, MSS51, ORC4, ELF1, PTBP2, TRIM33, CTBP2, PKP4, UBN1, WDR20, TRPS1, SFMBT1, FBXW7, NF1, RAB14,
ETF1, PTPRG, MPHOSPH8, BTBD8, SLC39A9, ADNP, TRAPPC8, LRCH1, WAC, SOS2, CCNY, R3HCC1L, ARL13B, DLG1, GNAI3, ATAD2B, SLC25A46, SON, JMJD1C, RRP7BP, RBM26, UBL3, OSBPL8, SKI, PDCD6IP,
SLMAP, TBL1X, AGO3, XPO6, KANSL1, MED26, PUM2, BRD4, DICER1, DCUN1D3, LUZP1, COPB1, CTNNA1, ZBTB10, MID1, PDLIM5, RNF11, LTN1, CCDC50, IPO7, TOMM34, LPP, DHX32, TKT, PARVA,
ATP6AP2, TM9SF2, MARK2, C2CD2, PIK3C2A, DDR1, CAMSAP1, EGFL8, NFIX, XPC, UBE2E1, SSBP3, LSM14A, ITCH, STAM, KTN1, CDK12, AMER1, TMEM65, AFTPH, RAB2A, RNF19A, PSME4, RANBP9, SARNP,
PUM1, CAPRIN1, RNF216, SH3D19, PARD3, ESRP1, TEAD1, TPD52, NAA15, ACTN4, PAK1, USP8, CSNK1A1, KPNB1, TRPC4AP, RIF1, CBL, MAPRE1, AGAP1, XPNPEP1, SEC24B, CAPZB, ITSN2, NR2C2, HMBOX1,
LYRM1, PDCD10, CD44, MAP2K4, ARHGAP35, SETD3, RALGDS, CANT1, ACTR2, MCTP2, ARNT, RBMS1, PDZD8, TBL1Y, GNAQ, ATP11A, SNCAIP, SCAMP1, TRAF3, HNRNPCL2, CLK4, KDM6A, LMBRD2, ITGA6, UBAP2L,
MGARP, TCF7L2, FRS2, ARIH1, POLR1D, USO1, MBD2, WBP4, COX7B2, ZBTB44, OSBP, SYNCRIP, CAV1, OSBPL3, SETD5, FAM222B, PAPOLA, SMAD5, TOP2B, CHD6, HSD17B12
